# Oguchi disease-2

Organism: Rattus norvegicus
Source: Alliance of Genome Resources disease annotations
Evidence codes: IEA electronic annotation

A congenital stationary night blindness characterized by congenital static night blindness, a golden or gray-white discoloration of the fundus that disappears in the dark-adapted state and typically normal function of all other visual functions that has material basis in homozygous mutation in the GRK1 gene on chromosome 13q34.

Associated genes (1):
- Grk1 (G protein-coupled receptor kinase 1): implicated via orthology, IEA based on GRK1 (Hsa), Grk1 (Mmu)

Identifier: DOID:0110713
Synonyms: congenital stationary night blindness Oguchi type 2; CSNBO2; GRK1-RELATED DISORDERS
Parent terms: is a congenital stationary night blindness; is a autosomal recessive disease
